MP_DELAYED_FEMALE_FERTILITY
Mus musculus, MSigDB 2026.2.Mm, Mammalian Phenotype Ontology

ability of a female organism to produce live offspring occurring at a later than expected age

Exact source: MP:0008976

Members (13):
- Akap12 (A kinase anchor protein 12)
- Cd9 (CD9 antigen)
- Clspn (claspin)
- Col1a1 (collagen, type I, alpha 1)
- Dnajc6 (DnaJ heat shock protein family (Hsp40) member C6)
- Fshr (follicle stimulating hormone receptor)
- Ghr (growth hormone receptor)
- Gnrh1 (gonadotropin releasing hormone 1)
- Kit (Kit proto-oncogene receptor tyrosine kinase)
- Lpin1 (lipin 1)
- Nos3 (nitric oxide synthase 3, endothelial cell)
- Tnfaip3 (tumor necrosis factor, alpha-induced protein 3)
- Ube2q1 (ubiquitin-conjugating enzyme E2Q family member 1)
